# IRX2 (iroquois homeobox 2)

Organism: Homo sapiens
Source: ChEA3 tissue library, liver
Content: genes co-expressed with the factor in samples of this tissue

Co-expressed genes (300):
IRX2-DT, CDON, OR2T10, DSC3, NTF4, CERCAM, THBS3, OVCH2, WNT5A, JPH2, TENT5B, OR7C1, CPXM2, SLITRK6, TMTC2, KRT223P, ASAP3, RPL29P19, COL5A1, SLC27A6, VTCN1, POU3F1, PRR15, GRAMD2A, KRT5,
SPINT3, AC087650.1, SNAI2, RP5-944M2.4, GABRP, SSTR4, GRHL2, SLC1A6, PTGES, BNIPL, STXBP6, CCDC80, BEAN1, XAGE2, IRX1, OR2T5, CACNA2D3, MFAP5, L1TD1, SLC2A1, EFS, ANXA8, SMCO3, WFDC6, TNNT3,
BMP1, RP11-438L7.3, CASQ1, KRT6A, UBL3, P2RX2, FBN1, CHST2, DSG3, AC004870.5, CDSN, RP5-1155K23.4, KRT17P1, CLEC1A, SEMA5A, RECK, NME2P1, AC234582.2, FAM181B, RP11-339B21.8, ADAMTS6, A2ML1, ATP2B4, KLK3, FUT8,
VGLL3, GOLGA6L2, EMILIN2, PORCN, TCEAL4, KCTD1, KRT24, CADPS2, OR2T35, ERVV-1, GJA5, TEAD3, CTB-60B18.22, PKP1, XG, TNS4, KCNMB4, NSG1, NYNRIN, RP11-552J9.1, ANKFN1, MARVELD1, NOG, TGM1, SPEG,
TMEM43, KCNK12, LRRTM3, PTK7, C8orf58, OSR1, CHIAP2, TBX18, CYP26B1, PROM2, CAPS, BOLA3P2, ZNF395, KANK4, CGB7, PLEKHG4B, COL3A1, WWC3, KCTD16, COL17A1, ST6GALNAC3, SCEL, ANXA8L1, OR10A3, RP11-807H22.6,
LAMA3, LYPD3, NRCAM, TCEAL3, TH, ITGB6, AHNAK2, MFAP2, SLC39A2, CD248, CITED2, TIMP3, CORO6, WNT2, FGF11, DUXAP2, KRT17P2, EPGN, C5orf46, KCTD4, STYK1, MOXD1, SRGAP2, OR7E91P, NDUFB4P11,
GREB1L, SAMTOR, CCNG2, CCN1, KRT14, IGFBP3, APOOP4, COL1A2, ADAMTS7P3, IVL, AHDC1, GCNT1, ALCAM, CRISPLD2, PRELID2P1, RGCC, SEMA3C, MNMIP1, TRIM63, PNMT, UCN2, GJB3, ENPP1, CMKLR2, CDH10,
NFATC4, SRGAP2C, CCDC89, CLXN, WFDC2, CLEC7A, MXRA5, METTL21C, IL38, ZBED2, GPR78, ZNF436, NECTIN4, GALNT13, COL7A1, B3GNT9, PXN, ANXA1, SACK1B, MSLNL, OR7E155P, ATP10D, HSPD1P21, TGM4, VLDLR,
ADPRH, ZFP42, ZBTB4, GRAMD2B, DSC2, HCFC1R1, MARCHF10, NOD2, PLA2G4A, DEFB4B, ADGRF4, CTB-60B18.23, PAGE3, PLSCR5, SEMA4C, DSC1, PSG5, CFAP300, MXRA8, TENM3, ASAP2, RP3-461P17.6, MAML2, SH3GLB2, ZC3H12C,
DEFB4A, ERCC6, FBLN2, RP11-118E9.1, DNAI1, TOM1L2, GALNT7, KRTAP2-3, FANK1, UBASH3B, HIF3A, TES, AC007274.5, SLC18A3, KCNIP3, LAYN, LCE1D, CPAMD8, NREP, HIGD1AP13, PHLDB2, ZNF827, KRT16P5, GPX7, DSG2,
OR14I1, NRXN3, CCNB1IP1P2, PTPN21, CAPNS2, ZDHHC3, PCED1CP, RHOBTB3, PPFIA4, CAPG, NKPD1, IL36RN, CABCOCO1, PLCD1, PLK5, RP5-1025A1.2, LAMB1, UPK3BL1, RP13-34L8.8, PHKA1, TEX13A, LPL, RP5-981L23.2, RFTN1P1, GBA1LP,
CTF1, UNC13D, TRIP10, CHST14, GGTLC2, KRT6C, RNF217, CDH18, THBD, PKP3, PRX, PAM, TSPY12P, ZDHHC7, KRT17, OR2T2, SESN3, MB21D2, ITGAV, AC092421.1, KRT27, HCG4, GALNT6, NEK4P2, SERTAD4
